Skeletal Dysplasia
Homo sapiens, Enrichr library GeDiPNet 2023

Set type: genes associated with a disease
Resource: http://gedipnet.bicnirrh.res.in/

Genes (119):
- ABCC9 (ATP binding cassette subfamily C member 9)
- ACTB (actin beta)
- ACTG1 (actin gamma 1)
- AKT1 (AKT serine/threonine kinase 1)
- ALDH3A2 (aldehyde dehydrogenase 3 family member A2)
- ALG9 (ALG9 alpha-1,2-mannosyltransferase)
- ALPL (alkaline phosphatase, biomineralization associated)
- ANKH (ANKH inorganic pyrophosphate transport regulator)
- ANOS1 (anosmin 1)
- B4GALT7 (beta-1,4-galactosyltransferase 7)
- BMPR1B (bone morphogenetic protein receptor type 1B)
- CCDC141 (coiled-coil domain containing 141)
- CDH3 (cadherin 3)
- CEP120 (centrosomal protein 120)
- CHD7 (chromodomain helicase DNA binding protein 7)
- CHST3 (carbohydrate sulfotransferase 3)
- COL1A1 (collagen type I alpha 1 chain)
- COL1A2 (collagen type I alpha 2 chain)
- COL2A1 (collagen type II alpha 1 chain)
- COL3A1 (collagen type III alpha 1 chain)
- CTSA (cathepsin A)
- CTSK (cathepsin K)
- DCC (DCC netrin 1 receptor)
- DCHS1 (dachsous cadherin-related 1)
- DMP1 (dentin matrix acidic phosphoprotein 1)
- DUSP6 (dual specificity phosphatase 6)
- DYM (dymeclin)
- DYNC2H1 (dynein cytoplasmic 2 heavy chain 1)
- DYNC2I1 (dynein 2 intermediate chain 1)
- DYNC2I2 (dynein 2 intermediate chain 2)
- DYNC2LI1 (dynein cytoplasmic 2 light intermediate chain 1)
- EHMT1 (euchromatic histone lysine methyltransferase 1)
- ENPP1 (ectonucleotide pyrophosphatase/phosphodiesterase 1)
- ERF (ETS2 repressor factor)
- EXTL3 (exostosin like glycosyltransferase 3)
- FAT4 (FAT atypical cadherin 4)
- FEZF1 (FEZ family zinc finger 1)
- FGF17 (fibroblast growth factor 17)
- FGF8 (fibroblast growth factor 8)
- FGFR1 (fibroblast growth factor receptor 1)
- FGFR3 (fibroblast growth factor receptor 3)
- FLNA (filamin A)
- FLRT3 (fibronectin leucine rich transmembrane protein 3)
- GDF5 (growth differentiation factor 5)
- GJA1 (gap junction protein alpha 1)
- GLI3 (GLI family zinc finger 3)
- GNAS (GNAS complex locus)
- HBB (hemoglobin subunit beta)
- HESX1 (HESX homeobox 1)
- HS6ST1 (heparan sulfate 6-O-sulfotransferase 1)
- HSPG2 (heparan sulfate proteoglycan 2)
- IDUA (alpha-L-iduronidase)
- IFT140 (intraflagellar transport 140)
- IFT172 (intraflagellar transport 172)
- IFT80 (intraflagellar transport 80)
- IHH (Indian hedgehog signaling molecule)
- IL17RD (interleukin 17 receptor D)
- INPP5E (inositol polyphosphate-5-phosphatase E)
- KCNJ8 (potassium inwardly rectifying channel subfamily J member 8)
- KIF22 (kinesin family member 22)
- KISS1R (KISS1 receptor)
- KRAS (KRas proto-oncogene, GTPase)
- LEMD3 (LEM domain containing 3)
- LIFR (LIF receptor subunit alpha)
- LMX1B (LIM homeobox transcription factor 1 beta)
- MAGEL2 (MAGE family member L2)
- NEK9 (NIMA related kinase 9)
- NEU1 (neuraminidase 1)
- NLRC4 (NLR family CARD domain containing 4)
- NLRP3 (NLR family pyrin domain containing 3)
- NOTCH2 (notch receptor 2)
- NSMF (NMDA receptor synaptonuclear signaling and neuronal migration factor)
- P4HB (prolyl 4-hydroxylase subunit beta)
- PEX1 (peroxisomal biogenesis factor 1)
- PEX10 (peroxisomal biogenesis factor 10)
- PEX11B (peroxisomal biogenesis factor 11 beta)
- PEX12 (peroxisomal biogenesis factor 12)
- PEX13 (peroxisomal biogenesis factor 13)
- PEX14 (peroxisomal biogenesis factor 14)
- PEX16 (peroxisomal biogenesis factor 16)
- PEX19 (peroxisomal biogenesis factor 19)
- PEX2 (peroxisomal biogenesis factor 2)
- PEX26 (peroxisomal biogenesis factor 26)
- PEX3 (peroxisomal biogenesis factor 3)
- PEX5 (peroxisomal biogenesis factor 5)
- PEX6 (peroxisomal biogenesis factor 6)
- PEX7 (peroxisomal biogenesis factor 7)
- PHYH (phytanoyl-CoA 2-hydroxylase)
- PISD (phosphatidylserine decarboxylase)
- POLR1C (RNA polymerase I and III subunit C)
- POLR1D (RNA polymerase I and III subunit D)
- PRMT7 (protein arginine methyltransferase 7)
- PROK2 (prokineticin 2)
- PROKR2 (prokineticin receptor 2)
- PTEN (phosphatase and tensin homolog)
- PTH1R (parathyroid hormone 1 receptor)
- RECQL4 (RecQ like helicase 4)
- RUNX2 (RUNX family transcription factor 2)
- SEC23A (SEC23 homolog A, COPII component)
- SEC24D (SEC24 homolog D, COPII component)
- SEMA3A (semaphorin 3A)
- SF3B4 (splicing factor 3b subunit 4)
- SLC10A7 (solute carrier family 10 member 7)
- SLC39A13 (solute carrier family 39 member 13)
- SMARCAL1 (SNF2 related chromatin remodeling annealing helicase 1)
- SOX10 (SRY-box transcription factor 10)
- SPRY4 (sprouty RTK signaling antagonist 4)
- TACR3 (tachykinin receptor 3)
- TCOF1 (treacle ribosome biogenesis factor 1)
- THRA (thyroid hormone receptor alpha)
- TMEM67 (transmembrane protein 67)
- TMEM87B (transmembrane protein 87B)
- TREM2 (triggering receptor expressed on myeloid cells 2)
- TRIP11 (thyroid hormone receptor interactor 11)
- TRPV4 (transient receptor potential cation channel subfamily V member 4)
- TTC21B (tetratricopeptide repeat domain 21B)
- TYROBP (transmembrane immune signaling adaptor TYROBP)
- WDR11 (WD repeat domain 11)
- WDR19 (WD repeat domain 19)
